FAM50A (Homo sapiens): relations recorded in curated interaction databases

FAM50A interacts with APEX1 (BioGRID) [PMID 34079125]; APP (BioGRID) [PMID 21832049]; ARPC2 (BioGRID) [PMID 35271311]; ATP5PB (BioGRID) [PMID 33961781]; BRD4 (BioGRID) [PMID 32416067, 35987950]; C10orf62 (BioGRID) [PMID 33961781]; C9orf78 (BioGRID) [PMID 35271311]; CABCOCO1 (BioGRID) [PMID 33961781]; CAPZB (BioGRID) [PMID 35271311]; CBX3 (BioGRID) [PMID 34079125]; CD2BP2 (BioGRID) [PMID 35271311]; CLIP1 (BioGRID) [PMID 35271311]; COG1 (BioGRID) [PMID 35831314]; COG5 (BioGRID) [PMID 35831314]; DDI2 (BioGRID) [PMID 35831314]; DDX23 (BioGRID) [PMID 34079125]; DHX8 (BioGRID) [PMID 34079125]; DNTTIP2 (IntAct/BioGRID) [PMID 30021884]; EAPP (BioGRID) [PMID 35271311]; EFTUD2 (BioGRID) [PMID 28515276, 35271311]; EIF5 (BioGRID) [PMID 35271311]; ELOB (BioGRID) [PMID 26344197]; ERCC3 (BioGRID) [PMID 35831314]; EWSR1 (BioGRID) [PMID 24999758]; FAM50B (BioGRID) [PMID 33961781].
FAM50A interacts with FOS (IntAct) [PMID 20195357]; FOXA1 (BioGRID) [PMID 27926873]; GSPT1 (BioGRID) [PMID 35271311]; H2BC10 (BioGRID) [PMID 34079125]; H2BC4 (BioGRID) [PMID 34079125]; H2BC6 (BioGRID) [PMID 34079125]; H2BC7 (BioGRID) [PMID 34079125]; H2BC8 (BioGRID) [PMID 34079125]; H3-3A (BioGRID) [PMID 36089195]; H3-3B (BioGRID) [PMID 36089195]; H3C1 (IntAct/BioGRID) [PMID 29568061, 36089195]; H3C10 (IntAct/BioGRID) [PMID 29568061, 36089195]; H3C11 (IntAct/BioGRID) [PMID 29568061, 36089195]; H3C12 (IntAct/BioGRID) [PMID 29568061, 36089195]; H3C2 (IntAct/BioGRID) [PMID 29568061, 36089195]; H3C3 (IntAct/BioGRID) [PMID 29568061, 36089195]; H3C4 (IntAct/BioGRID) [PMID 29568061, 36089195]; H3C6 (IntAct/BioGRID) [PMID 29568061, 36089195]; H3C7 (IntAct/BioGRID) [PMID 29568061, 36089195]; H3C8 (IntAct/BioGRID) [PMID 29568061, 36089195]; HSPA1A (BioGRID) [PMID 32687490]; HSPA1B (BioGRID) [PMID 32687490]; HSPA7 (BioGRID) [PMID 32687490]; HSPA8 (BioGRID) [PMID 32687490]; IFNA1 (BioGRID) [PMID 33961781].
FAM50A interacts with IFNA13 (BioGRID) [PMID 33961781]; LMNA (BioGRID) [PMID 34079125]; LMNB1 (BioGRID) [PMID 34079125]; LRRK2 (IntAct) [PMID 31046837]; MBNL1 (BioGRID) [PMID 35271311]; MED20 (IntAct/BioGRID) [PMID 25281560]; MED4 (IntAct/BioGRID) [PMID 25281560]; MEIS2 (BioGRID) [PMID 33961781]; METTL16 (BioGRID) [PMID 22939629]; MOV10 (BioGRID) [PMID 22658674]; MRPL38 (BioGRID) [PMID 33961781]; NAA40 (BioGRID) [PMID 33916271]; NCDN (BioGRID) [PMID 35271311]; NXF1 (BioGRID) [PMID 22658674]; PAK1 (BioGRID) [PMID 35831314]; PARP1 (BioGRID) [PMID 34079125]; PML (BioGRID) [PMID 34795231]; POLR1G (BioGRID) [PMID 34079125]; PRKD2 (BioGRID) [PMID 30652415]; PRKN (BioGRID) [PMID 35987950]; PRPF19 (BioGRID) [PMID 35271311]; PRPF8 (BioGRID) [PMID 35271311]; PSMG3 (BioGRID) [PMID 33961781]; RAF1 (BioGRID) [PMID 36244648]; RIGI (BioGRID) [PMID 32513696].
FAM50A interacts with RNF40 (BioGRID) [PMID 35271311]; RPL31 (BioGRID) [PMID 34079125]; SEC24C (BioGRID) [PMID 35831314]; SHLD2 (BioGRID) [PMID 30022168]; SLC25A21-AS1 (BioGRID) [PMID 36717926]; SNRNP200 (BioGRID) [PMID 35271311]; SPATS2 (BioGRID) [PMID 35271311]; SPG21 (BioGRID) [PMID 35271311]; STAM2 (BioGRID) [PMID 35831314]; STAU1 (BioGRID) [PMID 36232890]; TERF2IP (BioGRID) [PMID 34079125]; TIPARP (BioGRID) [PMID 35439318]; TNIP2 (BioGRID) [PMID 27609421]; TP53 (BioGRID) [PMID 34795231]; TRIM67 (BioGRID) [PMID 36215168]; USP22 (BioGRID) [PMID 35271311]; ZBTB2 (BioGRID) [PMID 33961781]; ZNF14 (BioGRID) [PMID 35271311]; ZNF330 (BioGRID) [PMID 34079125]; ZNF696 (BioGRID) [PMID 35271311]; ZRANB1 (BioGRID) [PMID 35944360].